# phosphatidylethanolamine biosynthetic process

Organism: Escherichia coli K-12
Source: Gene Ontology annotations
Aspect: biological process
Evidence codes: IBA biological aspect of ancestor; IDA direct assay; IEA electronic annotation; IMP mutant phenotype

The chemical reactions and pathways resulting in the formation of phosphatidylethanolamine, any of a class of glycerophospholipids in which a phosphatidyl group is esterified to the hydroxyl group of ethanolamine.

Genes annotated directly (3):
- gnsA (putative phosphatidylethanolamine synthesis regulator GnsA): acts upstream of or within, IDA PMID:39461000
- psd (phosphatidylserine decarboxylase proenzyme): acts upstream of or within, IMP PMID:1093166 | involved in, IBA; IEA
- pssA (phosphatidylserine synthase): involved in, IEA

Identifier: GO:0006646
Synonyms: phosphatidylethanolamine anabolism; phosphatidylethanolamine biosynthesis; phosphatidylethanolamine formation; phosphatidylethanolamine synthesis
Parent terms: is a phosphatidylethanolamine metabolic process; is a glycerophospholipid biosynthetic process
